breast cancer
Homo sapiens, DISEASES (Jensen lab), knowledge channel; confidence from 1 to 5

An organ system cancer that originates in the mammary gland.

Identifier: DOID:1612
Synonyms: BRCATA; breast malignant neoplasms; breast malignant tumor; breast malignant tumors; cancer of breast; malignant neoplasm breast
Parent terms: is a organ system cancer; is a Breast Neoplasms

Genes annotated directly: confidence 5, MedlinePlus (26):
- CYP19A1 (cytochrome P450 family 19 subfamily A member 1)
- H19 (H19 imprinted maternally expressed transcript)
- RAD51C (RAD51 paralog C)
- TOX3 (TOX high mobility group box family member 3)
- TP53 (tumor protein p53)
- ATM (ATM serine/threonine kinase)
- CDH1 (cadherin 1)
- FGFR2 (fibroblast growth factor receptor 2)
- CASP8 (caspase 8)
- NBN (nibrin)
- LSP1 (lymphocyte specific protein 1)
- PTEN (phosphatase and tensin homolog)
- CTLA4 (cytotoxic T-lymphocyte associated protein 4)
- BRIP1 (BRCA1 interacting DNA helicase 1)
- CHEK2 (checkpoint kinase 2)
- RAD51 (RAD51 recombinase)
- TERT (telomerase reverse transcriptase)
- PALB2 (partner and localizer of BRCA2)
- BARD1 (BRCA1 associated RING domain 1)
- BRCA2 (BRCA2 DNA repair associated)
- XRCC3 (X-ray repair cross complementing 3)
- MAP3K1 (mitogen-activated protein kinase kinase kinase 1)
- MRE11 (MRE11 double strand break repair nuclease)
- BRCA1 (BRCA1 DNA repair associated)
- STK11 (serine/threonine kinase 11)
- XRCC2 (X-ray repair cross complementing 2)
